Gene signatures from one study
Organism: Homo sapiens
Source: MSigDB 2026.2.Hs, chemical and genetic perturbations
Publication: Nakamura T et al., PMID 17210693

To determine the influence of the microenvironment on changes in gene expression, we did microarray analysis on three variant lines of a human pancreatic cancer (FG, L3.3, and L3.6pl) with different metastatic potentials. The variant lines were grown in tissue culture in the subcutis (ectopic) or pancreas (orthotopic) of nude mice. Compared with tissue culture, the number of genes of which the expression was affected by the microenvironment was up-regulated in tumors growing in the subcutis and pancreas. In addition, highly metastatic L3.6pl cells growing in the pancreas expressed significantly higher levels of 226 genes than did the L3.3 or FG variant cells. Growth of the variant lines in the subcutis did not yield similar results, indicating that the orthotopic microenvironment significantly influences gene expression in pancreatic cancer cells. These data suggest that investigations of the functional consequence of gene expression require accounting for experimental growth conditions.

NAKAMURA_CANCER_MICROENVIRONMENT_DN
Genes down-regulated in pancreatic cancer cells grown in orthotopic xenograft tumors compared to those grown in vitro. Source: Table 2.
45 genes: BUB1, KLHL5, SLC30A5, SHROOM3, KNSTRN, CARS1, SLC7A11, LSM4, RFC4, BCAT1, AGPS, USP39, PSMG1, TCP1, CCNB2, ARTN, IARS1, PA2G4, ASNS, MARS1, HOMER2, TXNRD1, FANCI, BPNT2, DHRS3, KIF2C, RFC5, CDC6, COTL1, TARS1, PTTG3P, SYNCRIP, TRIP13, CDCA2, TNS3, NDUFA9, SPAG5, CTH, SACK1D, DHFR, NDC1, RIPK2, AURKA, PSAT1, CDC20

NAKAMURA_CANCER_MICROENVIRONMENT_UP
Genes up-regulated in pancreatic cancer cells grown in orthotopic xenograft tumors compared to those grown in vitro. Source: Table 1.
30 genes: H19, SEMA4C, SOX9, TRAV27, CTRB2, COL1A1, ENPP1, INS, POSTN, GPIHBP1, CELA3A, APOE, LAMP5, CELA2B, CPB1, HBA1, COL3A1, CELA3B, PRSS3, COL1A2, KIAA1217, CPSF6, PRSS2, PARP6, D2HGDH, RHOB, RET, LRRC28, NDUFA6-DT, CTF1

NAKAMURA_METASTASIS
Genes up-regulated in highly metastatic pancreatic cancer cells. Source: Table 4.
47 genes: ACD, HCLS1, SOSTDC1, GGA2, C10orf95-AS1, LAPTM5, NRN1, CCDC97, SLC12A2, HS3ST1, NKX3-1, ETV1, PRKCB, PDE10A, SF3B3, MRPS6, SDCCAG8, FOSL1, AXL, PADI3, PLEKHG4, TUBB2A, DESI2, SMYD3, AKAP13, GLUL, BLVRA, NTRK2, DDX24, XCL1, PABPC4L, MEPCE, CMTM3, TOR4A, STX4, HPDL, SCRN1, SLC16A3, PCDH8, TMX4, KRT13, PGK1, FKBP10, PDK3, SPMIP4, DUSP3, TUBB6

NAKAMURA_METASTASIS_MODEL_DN
Bottom genes down-regulated in subcutaneous tumors from highly metastatic pancreatic cancer cells. Source: Table 3S.
44 genes: SNCAIP, IRX3, SERPINB1, NTSR1, PTPRZ1, P3H2, C3, DDB2, TMEM120A, PTHLH, OSBP2, GLI3, WIPI2, TMEM167B-DT, RUNX2, ACER3, PMP22, LDLR, MUC2, TTC8, PID1, PLAT, UGCG, EHBP1L1, RAC2, CD44, TGFB1I1, ALDOC, CAST, EOMES, AK4, CALCA, FGFBP1, FABP5, ENKD1, RRAGD, TFPI, PLEK2, SFXN3, SLCO4A1, AQP3, POLM, SEMA4B, SACK1A

NAKAMURA_METASTASIS_MODEL_UP
Top genes up-regulated in orthotopic tumors from highly metastatic pancreatic cancer cells. Source: Table 2S.
46 genes: ACD, ADCY3, AKAP13, ARL2BP, BLVRA, C10orf95-AS1, CMTM3, COL17A1, DDX24, DPCD, DUSP3, DUSP5, DYNLL2, FKBP10, FOLH1, FOSL1, FRMD8, GGA2, GJB3, GRK5, HCLS1, HIRIP3, HOXB7, HPDL, HS3ST1, HTRA2, KRT13, LAPTM5, LINC02114, MALL, MEPCE, NECTIN3-AS1, NOB1, NTRK2, PABPC4L, PADI3, PDE10A, PDK3, PGK1, SLC16A3, STX4, TOLLIP, TOR4A, TUBB2A, TUBB6, TYRO3
